Organism: Danio rerio
Source: FishEnrichr library GO Biological Process GeneRIF Predicted zscore
Set type: genes predicted for the term from their co-expression with genes already linked to it

Genes (58):
- epcam (epithelial cell adhesion molecule)
- opn1lw1 (opsin 1 (cone pigments), long-wave-sensitive, 1)
- rbp3 (retinol binding protein 3)
- rhol (rhodopsin, like)
- fgf8a (fibroblast growth factor 8a)
- sox32 (SRY-box transcription factor 32)
- kitlga (kit ligand a)
- gja10b (gap junction protein alpha 10 b)
- ndrg1b (N-myc downstream regulated 1b)
- cad (carbamoyl-phosphate synthetase 2, aspartate transcarbamylase, and dihydroorotase)
- ddit3 (DNA damage inducible transcript 3)
- gatd3l (glutamine amidotransferase class 1 domain containing 3, like)
- efnb2b (ephrin B2b)
- hs3st3l (heparan sulfate (glucosamine) 3-O-sulfotransferase 3-like)
- lrp2a (low density lipoprotein receptor-related protein 2a)
- ccnd1 (cyclin D1)
- cdx4 (caudal type homeobox 4)
- wls (Wnt ligand secretion mediator)
- unga (uracil DNA glycosylase a)
- msgn1 (mesogenin 1)
- elovl4b (ELOVL fatty acid elongase 4b)
- snai1a (snail family zinc finger 1a)
- csad (cysteine sulfinic acid decarboxylase)
- vox (ventral homeobox)
- slc4a2a (solute carrier family 4 member 2a)
- wdr18 (WD repeat domain 18)
- ror2 (receptor tyrosine kinase-like orphan receptor 2)
- rax (retina and anterior neural fold homeobox)
- ddx39ab (DExD-box helicase 39Ab)
- tbx16 (T-box transcription factor 16)
- ren (renin)
- fbl (fibrillarin rRNA 2'-O-methyltransferase)
- rho (rhodopsin)
- kcng4b (potassium voltage-gated channel modifier subfamily G member 4b)
- elavl1a (ELAV like RNA binding protein 1a)
- snu13b (SNU13 homolog, small nuclear ribonucleoprotein b (U4/U6.U5))
- dvl2 (dishevelled segment polarity protein 2)
- hcfc1a (host cell factor C1a)
- guca1ab.1 (guanylate cyclase activator 1Ab.1)
- apela (apelin receptor early endogenous ligand)
- six3b (SIX homeobox 3b)
- cert1a (ceramide transporter 1a)
- vrtn (vertebrae development associated)
- lft2 (lefty2)
- inhbb (inhibin subunit beta B)
- cdh1 (cadherin 1, type 1, E-cadherin (epithelial))
- hnf1ba (HNF1 homeobox Ba)
- bmp2b (bone morphogenetic protein 2b)
- dhfr (dihydrofolate reductase)
- rac1a (Rac family small GTPase 1a)
- smo (smoothened, frizzled class receptor)
- her1 (hairy-related 1)
- opn4.1 (opsin 4.1)
- slc5a12 (solute carrier family 5 member 12)
- rarab (retinoic acid receptor, alpha b)
- trib3 (tribbles pseudokinase 3)
- slc26a6l1 (solute carrier family 26 member 6, like 1)
- cyp26a1 (cytochrome P450 family 26 subfamily A member 1)

Gene set: posterior lateral line system development (GO:0048915)
